ZNF540 (zinc finger protein 540)
Homo sapiens, ChEA3 tissue library, lung

Content: genes co-expressed with the factor in samples of this tissue

Co-expressed genes (300):
AD000671.6, RPL23A, RP11-701H24.9, MDS2, NPM1P14, RPL21, TRO, RP11-435I10.5, AC006033.22, SNHG32, RSRP1, RP11-91K8.4, RP11-507K13.4, SLFN12L, SETP5, FSD2, PDE3B, TMUB2, AAK1, RABGGTB, KLRD1, AC097713.5, C19orf48P, CSKMT, ZNF429,
CDS2, ADRB2, TRGV7, RP11-293B20.2, CRLF3, RP11-566F5.2, CH17-262O2.2, RP11-385M4.3, HELQ, GTF2IP3, PPP2R2B, ZNF250, ARHGAP15, EIF4E2P1, MARK3P1, THAP6, OTUD7A, CLK3, IL16, CTD-3006G17.2, SPN, RCSD1, ELMO1, CLEC2B, RNF125,
GIMAP1, RP11-705C15.2, TAS2R40, TMEM170A, CTD-3092A11.1, GABARAPL3, LY9, TPO, CARD8, SIDT1, LIX1L, IL32, ARHGEF3, WHAMM, PTPN2, COX18, METTL14, RFESD, ANKRD44, SP100, IRF2, RP11-540D14.8, CLDND1, DNAJC17, NLRC3,
ZNF585A, QTMAN, FGGY, TRIM13, LPAR6, PTPN7, RINL, FABP5P11, TRIM22, SCML4, HNRNPA3P7, IGKV2D-24, RP11-51L5.5, FGFR1OP2, CLEC2D, GMFG, IQGAP2, PRKCQ, MAP4K1, GAB3, ZNF439, GIMAP7, AKAP7, MR1, ARHGAP25,
ZNF506, FCMR, CARINH, SARAF, PARP8, CREBRF, TMC5, ITM2A, ZNF430, RP11-693N9.2, SYNE3, RP11-342F17.2, CRACR2A, IL2RG, RSBN1, INPP5D, IGHV4-28, GIMAP4, SPMIP8, DENND2D, ACAP1, ZNF75A, SLU7, PRKCB, ENPP6,
A1BG, IGFLR1, SAMD3, INSL6, AC241585.1, PTPRC, TXK, GYG2P1, ID2, LCP1, CCAR1, ELMOD3, CD96, IKZF3, MCOLN2, RXFP1, ZNF831, SNX20, GNL3, GPR155, TESPA1, CCL28, CICP22, CELF2, NDUFS7,
SERPINA10, CALCOCO2, SLC9A5, N4BP2L2, RUBCN, TRAF3IP3, DGKB, ZBTB25, SYCP1, EVI2B, GABPB1, SH2D3C, EIF4A2, AK9, THUMPD1, ZNF324B, PRR3, OR7E94P, AC002543.2, PYHIN1, MOB3A, CHST12, IKZF1, TERB1, RBMX,
APOBEC3G, GABRA4, SCAND3, TRIM4, PEBP1P3, ZNF665, PPM1K, CASP10, MATK, MBP, GIMAP5, ABCB5, C2orf81, RP5-1000K24.2, NOTO, CD53, GUSBP3, SRGAP3, P2RY10, IFITM1, PTPN22, SLC25A53, LAIR2, KLHL2P1, JAKMIP1,
CCDC66, DUXA, FYN, MLANA, C16orf54, AC027612.3, RP5-966M1.7, ITK, TOR1AIP1, RP11-124L9.1, RP11-307A17.2, IGHV3OR16-10, UST, TCAF2, ZNF19, ZNF564, CD247, ZFP82, KMT2E, TRBC1, MAT2B, NCKAP1L, TMSB4XP4, ZNF345, C19orf44,
ARIH2OS, CYP4F30P, ZNF766, RASAL3, ZNF559, PARP15, RHOH, UBAP2, HSH2D, ARHGDIG, XCL2, ZNF169, RSRC2, CA5B, FLI1, LPAL2, TM2D3, CD37, ITGAL, ZKSCAN3, ARAP2, PLAC8, TNFRSF9, XCL1, GIMAP2,
MEI1, ZNF570, CDH8, BTG1, PIM2, PGBD2, IL21R, ARHGDIB, PKDREJ, ITPKB, TMEM239, DOCK8, PRSS40A, DAZAP2, EPB42, PARP11, TBX21, FAM78A, CYFIP2, RP11-195F19.5, DUSP2, ZNF224, NFATC2, ZNF568, ARHGAP9,
BIN3, BTN3A2, MED28, TBCK, SKAP1, C18orf32, NANOGP1, MGAT4A, ZNF441, RPS6KA5, STK4, GNG2, AOAH, ATP8B4, CCDC69, RP4-583P15.14, PRKCH, SH2D1A, PLEKHD1, FDXACB1, ZNF566, CHCHD4P5, C9orf78, VWA5B1, RP11-9J18.1
